Organism: Caenorhabditis elegans
Source: WormEnrichr library Anatomic Associations WormBase 2018
Set type: genes associated with an anatomical structure

Genes (27):
- cyb-3 (G2/mitotic-specific cyclin-B3)
- dnc-1 (Dynactin subunit 1;Dynein associated protein domain-containing protein)
- era-1 (Embryonic mRna (mRNA) Anterior)
- ftt-2 (14-3-3 domain-containing protein;14-3-3-like protein 2)
- gpa-16 (Guanine nucleotide-binding protein alpha-16 subunit)
- hcp-1 (HoloCentric chromosome binding Protein)
- hlh-2 (Helix-loop-helix protein hlh-2)
- inx-3 (Innexin-3)
- klp-16 (Kinesin motor domain-containing protein)
- mes-3 (Polycomb protein mes-3)
- mex-6 (Zinc finger protein mex-6)
- mix-1 (Mitotic chromosome and X-chromosome-associated protein mix-1)
- mrg-1 (Mortality factor related protein 1)
- neg-1 (Negative Effect on Gut development)
- nhr-2 (Nuclear hormone receptor family member nhr-2)
- oma-1 (CCCH-type zinc finger protein oma-1)
- oma-2 (CCCH-type zinc finger protein oma-2)
- ooc-5 (Torsin-like protein)
- par-3 (PDZ domain-containing protein;Partitioning defective protein 3)
- par-6 (Partitioning defective protein 6)
- pir-2 (TYR_PHOSPHATASE_2 domain-containing protein;putative tyrosine-protein phosphatase pir-2)
- plk-1 (Serine/threonine-protein kinase plk-1)
- plp-1 (Transcriptional activator plp-1)
- scc-1 (Sister chromatid cohesion protein 1)
- spn-4 (RRM domain-containing protein)
- sun-1 (Sun domain-containing protein 1)
- wrm-1 (Armadillo repeat-containing protein wrm-1)

Set: AB(WBbt:0004015)
